Organism: Xenopus tropicalis
Source: Alliance of Genome Resources disease annotations
Evidence codes: IEA electronic annotation

Associated genes (4):
- psen1 (presenilin 1): implicated via orthology, IEA based on PSEN1 (Hsa), Psen1 (Mmu), Psn (Dme), psen1 (Dre)
- apoe (apolipoprotein E): implicated via orthology, IEA based on APOE (Hsa)
- kif5c (kinesin family member 5C): marker via orthology, IEA based on KIF5C (Hsa)
- psen2 (presenilin 2): implicated via orthology, IEA based on Psn (Dme)

Disease: Alzheimer's disease 3
An Alzheimer's disease that has material basis in mutation in the presenilin-1 gene (PSEN1) on chromosome 14q24.
Identifier: DOID:0110042
Synonyms: AD3; Alzheimer disease 3; Alzheimer disease 3, early-onset; Alzheimer disease familial 3; Alzheimer disease, familial, type 3; Alzheimer disease, type 3
Parent terms: is a autosomal dominant disease; is a Alzheimer's disease
